generation of neurons (GO:0048699)
Drosophila melanogaster, FlyEnrichr library GO Biological Process GeneRIF Predicted zscore

Set type: genes predicted for the term from their co-expression with genes already linked to it

Genes (28):
14-3-3zeta, babo, chinmo, Cul4, Dark, Deaf1, Ge-1, hep, Hipk, kuz, Mkk4, Mkp3, Opa1, Pat1, Patronin, pnt, Prosap, Rab35, robo1, Sec6, SMC1, spi, step, ush, Vang,
Vps16A, wdb, zfh1
